Organism: Gallus gallus
Source: Gene Ontology annotations
Aspect: cellular component
Evidence codes: IEA electronic annotation

Genes annotated directly (1):
- LGALS2: part of, IEA

GO term: galectin complex
A homodimeric protein complex that is capable of binding a range of carbohydrates and is involved in anti-inflammatory and pro-apoptotic processes.
Identifier: GO:1990724
Parent terms: is a protein complex involved in cell-cell adhesion
